GO term: mitotic cytokinesis, division site positioning
Species: Candidozyma auris
Database: Gene Ontology annotations
Description: The process in which a contractile ring is positioned in a specific location during the mitotic cell cycle. This process is critical for both for both symmetric and asymmetric cell divisions.
Identifier: GO:1902408
Synonyms: mitotic cytokinesis, site selection
Parent terms: is a cytokinesis, division site positioning; is a mitotic cytokinetic process
Aspect: biological process
Evidence codes: IEA electronic annotation

Genes annotated directly (2):
- B9J08_002611: acts upstream of or within, IEA
- B9J08_003220: acts upstream of or within, IEA
